# RP11-445O3.1

Organism: Homo sapiens
Source: miEAA, NPInter mature

microRNAs (2):
- hsa-miR-216a-3p
- hsa-miR-382-5p
